acetoacetate-CoA ligase activity
Danio rerio, Gene Ontology annotations

Catalysis of the reaction: acetoacetate + ATP + CoA = acetoacetyl-CoA + AMP + diphosphate + H+.

Identifier: GO:0030729
Synonyms: acetoacetyl-CoA synthetase activity
Parent terms: is a CoA-ligase activity
Aspect: molecular function
Evidence codes: IBA biological aspect of ancestor; IEA electronic annotation; ISS sequence or structural similarity

Genes annotated directly (1):
- aacs (acetoacetyl-CoA synthetase): enables, IEA; ISS; IBA
